Set: PMC5989375-12920 2018 369 MOESM3 ESM.docx-0-Down-regulated Genes
Species: Homo sapiens
Database: Enrichr library Rummagene signatures
Study: PMC5989375
Set type: gene sets mined from supplementary tables of open-access papers
Resource: https://rummagene.com/

Labelled down (49):
GAS6 SLC11A1 PSMB5 RNF10 IRF7 PLBD1 ZNF557 NFXL1 SLC2A3 CSAD SLC4A10 DENND1B LPAR2 CCDC90B SPTB SLC2A14 TOP2A NFAT5 CR1L GSPT1 PSAP ASPM ZNF185 TPM4 CR1
OTUD1 HBB EGR1 HBD PRKCD PLSCR1 TEPSIN PTEN ZNF148 E2F2 RREB1 SOCS3 MAP7D1 CDC20 VMP1 DNAJB4 FAXDC2 ZNF558 PHACTR2 BORCS8 KCNN3 S100A9 MLKL DYSF
